Organism: Homo sapiens
Source: DisGeNET, all sources
Class: Disease or Syndrome

Score 0.3 or more (7):
XDH, HPRT1, ABCG2, SLC2A9, APLN, ALDH16A1, SLC5A8

Score 0.1 to 0.3 (51):
- JAK2 (Janus kinase 2)
- SLC22A2 (solute carrier family 22 member 2)
- STAT3 (signal transducer and activator of transcription 3)
- UMOD (uromodulin)
- SLC22A12 (solute carrier family 22 member 12)
- REN (renin)
- HNF1B (HNF1 homeobox B)
- MUC1 (mucin 1, cell surface associated)
- PRPS1 (phosphoribosyl pyrophosphate synthetase 1)
- G6PC1 (glucose-6-phosphatase catalytic subunit 1)
- PPARG (peroxisome proliferator activated receptor gamma)
- VEGFA (vascular endothelial growth factor A)
- SARS2 (seryl-tRNA synthetase 2, mitochondrial)
- ACAT1 (acetyl-CoA acetyltransferase 1)
- ALDOB (aldolase, fructose-bisphosphate B)
- DPEP1 (dipeptidase 1)
- ETV5 (ETS variant transcription factor 5)
- FBP1 (fructose-bisphosphatase 1)
- SLC37A4 (solute carrier family 37 member 4)
- GNAS (GNAS complex locus)
- HMBS (hydroxymethylbilane synthase)
- HMGCL (3-hydroxy-3-methylglutaryl-CoA lyase)
- HNF4A (hepatocyte nuclear factor 4 alpha)
- IGF1R (insulin like growth factor 1 receptor)
- KCNQ1 (potassium voltage-gated channel subfamily Q member 1)
- LRP2 (LDL receptor related protein 2)
- MYC (MYC proto-oncogene, bHLH transcription factor)
- NFATC1 (nuclear factor of activated T cells 1)
- TNFRSF11B (TNF receptor superfamily member 11b)
- PFKM (phosphofructokinase, muscle)
- PHKA2 (phosphorylase kinase regulatory subunit alpha 2)
- PHKG2 (phosphorylase kinase catalytic subunit gamma 2)
- RREB1 (ras responsive element binding protein 1)
- ALMS1 (ALMS1 centrosome and basal body associated protein)
- BCAS1 (brain enriched myelin associated protein 1)
- TNFRSF11A (TNF receptor superfamily member 11a)
- BAZ1B (bromodomain adjacent to zinc finger domain 1B)
- EIF2AK3 (eukaryotic translation initiation factor 2 alpha kinase 3)
- CLDN16 (claudin 16)
- NFAT5 (nuclear factor of activated T cells 5)
- SLC2A6 (solute carrier family 2 member 6)
- SIPA1L3 (signal induced proliferation associated 1 like 3)
- SH2B1 (SH2B adaptor protein 1)
- LRIG1 (leucine rich repeats and immunoglobulin like domains 1)
- SEC61A1 (SEC61 translocon subunit alpha 1)
- SFMBT1 (Scm like with four mbt domains 1)
- SLC25A26 (solute carrier family 25 member 26)
- TMEM171 (transmembrane protein 171)
- WDR72 (WD repeat domain 72)
- KCNQ1-AS1 (KCNQ1 antisense RNA 1)
- UOX (urate oxidase (pseudogene))

Score below 0.1, mostly text-mined (138):
NLRP3, IL6, IL1B, SLC22A6, APOE, GPT, MTHFR, TNF, ADRB3, CRP, ALB, HLA-B, CXCL8, IL18, KCNK3, SLC5A2, RAPGEF5, SIRT1, APOA1, CASP8, COL1A1, CYBA, DBP, DECR1, FABP2,
GCKR, GH1, LCN2, MEFV, P2RX7, SLC22A8, PERCC1, ABCA4, ACTA2, ADH1B, AFP, ALDH2, APOC3, AR, B2M, CAPN1, CASP3, CAT, ERCC8, CLTC, COMP, CSH1, CSH2, CST3, ATN1,
EDN1, FBL, ETFA, EZH2, FOXO3, MTOR, GJA4, GLI2, GNB3, HAS2, HBG1, HBG2, HFE, HNF4G, HSPA9, HTR2A, IL10, KHK, MAOA, NR3C2, MMP3, MSMB, PNP, P2RX1, P2RX3,
P2RX4, P2RX5, P2RY1, P2RY2, PC, SERPINA5, PON1, POU2F2, PPARA, PRKG2, MAPK3, PSPN, PRPSAP1, PRPSAP2, PSPH, RARRES2, REG1A, RELA, RRBP1, SAA1, CCL2, CCL5, SHBG, SLC4A1, STXBP3,
SYT1, TCTA, THBD, TYMS, UCP2, PLA2G7, SELENBP1, P2RX6, SLC28A2, ADIPOQ, SLC23A1, SLC17A4, RIDA, ABCC4, KLF2, SLC17A3, RIPK3, ZNF365, P2RX2, GPATCH8, MPRIP, HAVCR1, ADIPOR1, CCHCR1, SHLD2,
SLC47A1, CDC42BPG, SLC22A11, GORASP1, WNK1, FUZ, WNT3A, ZPBP2, BPIFA2, OIT3, IFNL3, MIR143, P2RX5-TAX1BP3

Disease: Hyperuricemia
UMLS: C0740394
